cellular response to cytochalasin B
Bos taurus, Gene Ontology annotations

Any process that results in a change in state or activity of a cell (in terms of movement, secretion, enzyme production, gene expression, etc.) as a result of a cytochalasin B stimulus.

Identifier: GO:0072749
Parent terms: is a response to cytochalasin B; is a cellular response to nitrogen compound; is a cellular response to oxygen-containing compound
Aspect: biological process
Evidence codes: IEA electronic annotation

Genes annotated directly (1):
- ACTB (actin beta): involved in, IEA
